# HOP-92

Organism: Homo sapiens
Source: Harmonizome dataset GDSC Cell Line Gene Expression Profiles
Set type: cell line
Association: gene-cell line associations by differential expression of gene across cell lines
Measurement: gene expression by microarray

Non-small cell lung adenocarcinoma cell line. (BRENDA Tissue and Enzyme Source Ontology, BTO_0004085)

High expression (75):
NMT2, MRPS33, OGFRL1, CSRP3, CTBS, VAMP4, SEMA4C, ZDHHC4, RHEB, HCCS, AP1S1, ACTR3B, CUL1, TRAPPC3, DNAJB12, IER3IP1, COPS6, DYNC2I1, HHIPL2, PCLO, DHRS12, DAD1, SEMA4F, IARS2, SLC25A23,
BOK, ZNF385D, DGUOK, POLD2, G0S2, MSRB2, REPS2, VPS26A, LSM8, PMPCB, NENF, STYXL1, UBE2D1, NDFIP1, PRKAG2, APOC3, CAVIN2, ATP1A2, SLC13A3, NME7, MYBPH, POU3F3, TXNL4A, NUP42, IL7R,
RRP15, LOC257152, UBE2D4, RPL39L, SGCE, AOAH, ACOT9, PON1, TBC1D12, MATN3, POLR2J, HUS1, ATP2C1, MDFIC, FLG, NT5E, APOC1, ARPC1A, ABCF2, MFSD1, CTSZ, CGGBP1, RPH3AL, FAM149B1, VCAM1

Low expression (251):
MBNL1, RNF122, HIF3A, ZBTB3, FRY, ATP5F1D, ZNF440, HIPK3, PTPRD, ZNF668, EIF1AY, MED23, MFAP3L, RNF126P1, RASSF2, TOX3, NIPSNAP3B, TPSAB1, NCALD, PPP4R3A, MORF4L1, MYO7B, MARCHF1, ITPKC, MAP6D1,
MS4A6A, CDH11, PLPBP, MYCNOS, H4C8, HOXB3, AQP9, BICC1, CEACAM21, FLRT3, EPM2A, SI, AHSP, CTDNEP1, MATK, ZKSCAN8, LILRB2, SEPTIN6, SET, TFEC, USP5, POLDIP3, SALL1, DYRK1A, FANCF,
SYNPO2, ALDH4A1, BRWD1, SH2B1, CYB5R2, CEL, PRELP, CDC73, KCNK1, KCNAB3, CHRNA9, SETBP1, INTS3, PTGDR, STXBP5L, IFNA17, IKZF1, ABO, WFDC8, KCNV1, IL16, SRRM1, FCGR3B, ZNF8, PACS2,
H4C6, TAF11, RASGRP2, OR2S2, EGR2, RCVRN, CAPN6, SPRR1B, AGFG1, CORT, GLUL, DICER1, TESK2, HAAO, TMEM143, PPFIBP2, TMEM80, FOLH1B, PDE10A, PRKACG, PDE3A, GRP, TTLL3, ABCF1, ZNF609,
MYH14, RET, SF3A2, CD300A, PLEK, GABRG3, ROCK1, SIX2, HDAC7, KAT7, ADAM18, YY1, ADAM20, TNFRSF11B, AKAP13, AURKC, TLE2, CYP19A1, F13A1, EMID1, PIAS1, H3C6, BAG5, SRCAP, GRWD1,
CENPC, DMP1, RORA, TIAM1, REC8, BRD1, KSR1, KAT6A, MYH2, APOF, H2BC9, RMND5A, ZSWIM1, ID4, ATP6V1B1, BTBD7, ZNF384, DAXX, TRIM45, SOX4, ATF6B, HTR7, NNAT, TBX5, PAX4,
AGAP2, ADRA1B, H2AC8, CHST1, MAPK7, CHRNB3, HMBOX1, IGHM, CELSR2, PDCL, LRP2BP, NFYC, ANO2, IQCH, CDK20, UGT1A10, MAGEA11, PIK3R2, PPP1R10, SAMSN1, ELP4, CENPB, NFATC4, LILRP2, CCDC121,
INE1, DDX24, C8B, SSBP3, DGKB, CYP4F3, SETDB1, ABCA12, SETX, B3GALNT1, WDR76, POLB, TFR2, TICAM1, RNF19A, CLCA2, LAIR1, YBX2, DDX6, WAS, ENTPD5, TACR1, TMEM87A, SULT1A2, NDN,
DUOX2, LCK, RAB5B, COX15, GABRA5, IGF1, DSC1, EYA2, GMIP, SLC10A2, TULP4, TRAFD1, PGLYRP4, MAG, FOXF1, SPMAP2, MTSS1, SLC28A3, FGF12, EHMT1, REST, WDR46, RASL11B, PF4V1, NRG1,
CST1, SYNPO2L, LAIR2, USP47, HR, CRHR2, TM4SF20, ZNF276, FRAT1, POLH, TRPA1, CCL4, HP, ITPK1, ZAP70, SETD3, NEUROG1, CIDEA, PRR15L, EHMT2, TBC1D22B, CHMP7, TAF1C, HS3ST3B1, HAUS5,
SLC4A10
